# orofaciodigital syndrome XX

Organism: Xenopus tropicalis
Source: Alliance of Genome Resources disease annotations
Evidence codes: IEA electronic annotation

An orofaciodigital syndrome that is characterized by bilateral oral clefting, polydactyly/syndactyly, cerebral malformations, cardiac defects, anorectal anomalies, and shortening of the long bones that has material basis in homozygous or compound heterozygous mutation in the RAB34 gene on chromosome 17q11.

Associated genes (1):
- rab34 (RAB34, member RAS oncogene family): implicated via orthology, IEA based on RAB34 (Hsa)

Identifier: DOID:0060962
Synonyms: OFD20; OROFACIODIGITAL SYNDROME 20
Parent terms: is a autosomal recessive disease; is a orofaciodigital syndrome
